ureter hypoplasia
Mus musculus, Mouse Genome Informatics, Mammalian Phenotype annotations of single-gene genotypes

decrease in the number of normal cells in normal arrangement in the ureter, typically resulting in decreased size

Identifier: MP:0011298
Synonyms: hypoplastic ureter; rudimentary ureter; ureteric hypoplasia
Parent terms: is a abnormal ureter morphology

Genes whose perturbation gives this phenotype (3):
- Dact1 (dishevelled-binding antagonist of beta-catenin 1): Dact1<tm1Yegc>/Dact1<tm1Yegc> PMID:20145239
- Dlg1 (discs large MAGUK scaffold protein 1): Dlg1<tm1Taki>/Dlg1<tm1Taki> PMID:17435047
- Lrp4 (low density lipoprotein receptor-related protein 4): Lrp4<tm2Her>/Lrp4<tm2Her> PMID:20454682
